# inner ear

Organism: Homo sapiens
Source: TISSUES (Jensen lab), knowledge channel; confidence from 1 to 5
Aspect: BrendaTissueOBO

The essential organ of hearing and equilibrium that is located in the temporal bone, is innervated by the auditory nerve, and includes the vestibule, the semicircular canals, and the cochlea.

Genes annotated directly: confidence 4, UniProtKB-RC (11):
- TRIOBP (TRIO and F-actin binding protein)
- ZNF354A (zinc finger protein 354A)
- KCTD12 (potassium channel tetramerization domain containing 12)
- SKP1 (S-phase kinase associated protein 1)
- TMC2 (transmembrane channel like 2)
- CHRNA10 (cholinergic receptor nicotinic alpha 10 subunit)
- SLC26A5 (solute carrier family 26 member 5)
- GSDME (gasdermin E)
- OTOR (otoraplin)
- COCH (cochlin)
- SLC44A2 (solute carrier family 44 member 2 (CTL2 blood group))

Identifier: BTO:0000630
Parent terms: part of ear
Child terms with annotated genes: vestibular labyrinth (5)
